Organism: Homo sapiens
Source: Probes & Drugs

Targets (6):
- ACHE (acetylcholinesterase (Yt blood group)): biochemical pActivity 4.52
- AMPC: biochemical pActivity 5.32
- ADRB2 (adrenoceptor beta 2): agonist; biochemical pActivity 5.01; drug target
- BCHE (butyrylcholinesterase): biochemical pActivity 8.52
- KCNH2 (potassium voltage-gated channel subfamily H member 2): biochemical pActivity 4.8
- CYP2D6 (cytochrome P450 family 2 subfamily D member 6 (gene/pseudogene)): cellular pActivity 5.7

Compound: BAMBUTEROL
